ZHX3
Homo sapiens, miEAA, NPInter mature

microRNAs (4):
hsa-miR-548p, hsa-miR-570-3p, hsa-miR-877-3p, hsa-miR-802
